Organism: Homo sapiens
Source: Enrichr library ARCHS4 Kinases Coexp
Set type: genes whose expression correlates most with the named gene across public RNA-seq samples
Resource: http://amp.pharm.mssm.edu/archs4

Genes (299):
RP11-641A6.5 TNNI1 SPATS2L ASB5 DNAJB4 FCHO2 SERTAD4 MAP3K19 B3GALT2 HMX3 ACTC1 CASQ2 SRPK3 KLHL41 CHRNG HSPB2-C11orf52 DGCR2 ACTA2 CSPP1 DCDC1 SIAH2 FAM197Y2 ADAMTS5 RP11-455G16.1 BNC2
DNAH6 ANKRD31 RP11-161H23.8 RPP30 NEK2 HOMER2 VSTM4 FRMD6 CHRNA1 ASB1 PPRC1 SGCD MYL4 ANKRD1 SETD7 HSPB2 C19orf18 SBDSP1 MAN1A2 MYBPH ZNF124 NDUFA5P3 DNAH7 HIPK3 TNNT2
LILRA4 MYL1 LA16C-306E5.1 OPN1SW ZNF235 AGO4 RP1-206D15.5 RP11-139K1.2 CRK FAM197Y6 RP11-586E1.1 CAV1 DNAI4 MTMR12 TIPARP RP3-405J10.2 RP11-23J9.6 NEK11 EGLN3 SPECC1L NTF3 ASLP1 LAMC3 GPR161 CHP1
MYL6B JPH2 SLF2 RS1 WWC2 CASS4 CBX1P3 KARS1 RP11-530N7.2 SCLT1 DNAAF11 EXOG CFAP20 NUAK1 RP11-1J11.1 TUBB6 PRKAB2 MYO18B ITGBL1 TMEM67 PALM2AKAP2 PPIAP30 ENO3 NGLY1 ADGB
TRIM55 EXOC1 AC006449.2 ENPP7P1 AP5S1 CHI3L2 HYDIN VWA3A DPP8 SELENOW RC3H1 CFAP54 C3orf18 TOP3A ARMCX1 RARB RP5-859M6.1 COMMD2 ARMC2 SETP2 MSTN OR7E59P MZT1 ZHX1 CUL4A
TTC4P1 ARHGAP19-SLIT1 EFEMP2 MRPS7 H4C6 CYP4F23P TBX15 MYH13 LRRC59 ADAM5 SCN4A MICU1 MFAP2 AKAP14 VPS26BP1 HMGA1P2 SPAG16 KLHL30 SLX9P1 WDR49 XIAP PRKG1 SPATS1 RAPSN CYP2J2
SYNPO2 HSPB3 BLACE RP11-729L2.2 KLF7 TMEM232 S100A5 SLC4A9 FITM1 CYP2R1 PMPCB PCDHB13 OR7A19P DYDC2 HOXB7 BAHD1 SLX9 TDRD3 THAP1 KIF24 FAM106A TYW3 DNAJC27 MUM1 CCDC9B
ZBED6 STARD13 DAW1 RP11-315D13.1 RPS26P21 DHCR7 NEK3 TAS2R3 ZNF267 KCNB1 LZTR1 NBPF20 MYMK CALHM5 SDAD1P2 SLC30A7 MON2 ETF1P1 RBMS3 CLIP1 FSIP1 CDH13 ZNF473 RTKN2 CFAP144
GRAMD2B SP1 AC005086.3 CDH15 MYH3 SNX33 CTC-421K24.1 YES1P1 AL355480.3 OLFML2A ERI3 FBXW11P1 LDB2 CEP164 MRAS NKAPL HNRNPA3P11 HOMER1 C1QTNF3 ALPK3 MYF5 TWF1P1 NDUFA9P1 FBXL7 PIH1D2
PRORY VGLL2 AC012354.8 R3HDM2 ALX3 ZNF227 XRRA1 RASSF4 RP11-637O19.3 OR10V3P LPAR1 TRBJ1-1 MED7 ZNF341 ZNF106 MFAP5 DUSP3 PGPEP1L CFAP300 SPMIP6 UHRF2 RANBP3L TRAV41 ROCK1 CNPY4
CAV3 LRRC17 CBY1 AC240274.1 GPX8 CHIA CDC25C CFL2 AC027612.6 DNAAF6 UAP1L1 DUSP13B HEYL RP11-646I6.3 RNF217 RPL19P14 ASAP3 MYL11 RP11-1134I14.2 AC074367.1 MTND5P2 TPM2 RP11-301G23.1 IP6K3 TADA1
DNAH11 ZNF668 DYNLRB2 ADAMTS6 XX-CR54.1 KRT18P63 MYO1H AC006449.1 PDLIM3 ZNF286A ECM2 PPIAP3 RP11-235D19.4 LAMA2 SHISAL1 CFAP47 RP11-680L20.1 NNMT SERBP1P5 EP400P1 CTD-2207L17.1 OR6M1 MYOG RP11-478C6.5

Gene list: MUSK human kinase ARCHS4 coexpression
